psoriasis 2
Danio rerio, Alliance of Genome Resources disease annotations

A psoriasis that has material basis in heterozygous mutation in the CARD14 gene on chromosome 17q25.

Identifier: DOID:0080475
Synonyms: Psoriasis Susceptibility 2; PSORS2
Parent terms: is a psoriasis
Evidence codes: IEA electronic annotation

Associated genes (1):
- card14 (caspase recruitment domain family, member 14): implicated via orthology, IEA based on CARD14 (Hsa), Card14 (Mmu)
